# regulation of chondrocyte differentiation

Organism: Danio rerio
Source: Gene Ontology annotations
Aspect: biological process
Evidence codes: IBA biological aspect of ancestor; IGI genetic interaction; IMP mutant phenotype

Any process that modulates the frequency, rate or extent of chondrocyte differentiation.

Genes annotated directly (6):
- fbln2 (fibulin 2): acts upstream of or within, IMP PMID:38970771
- msmo1 (methylsterol monooxygenase 1): acts upstream of or within, IMP PMID:32430393
- pth4 (parathyroid hormone 4): involved in, IBA
- rnf2 (ring finger protein 2): acts upstream of or within, IMP PMID:24040141
- irx5a (iroquois homeobox 5a): acts upstream of or within, IGI with ZFIN:ZDB-GENO-160325-6 PMID:26555055
- nup62l (nucleoporin 62 like): acts upstream of or within, IMP PMID:31492028

Further genes annotated to more specific terms (8):
atg13, ewsr1a, loxl2a, loxl2b, mmachc, rflnb, sox5, sox9a

Identifier: GO:0032330
Parent terms: is a regulation of cell differentiation; is a regulation of cartilage development
Regulates: regulates chondrocyte differentiation
Child terms with annotated genes: negative regulation of chondrocyte differentiation (1); positive regulation of chondrocyte differentiation (4); regulation of chondrocyte development (4)
